# PD134266

Organism: Homo sapiens
Source: Probes & Drugs

Targets (4):
- BMX (BMX non-receptor tyrosine kinase): covalent; biochemical pActivity 5.87; cellular pActivity 5.87
- BTK (Bruton tyrosine kinase): covalent; biochemical pActivity 7.6; cellular pActivity 7.6
- EGFR (epidermal growth factor receptor): covalent; biochemical pActivity 5.23; cellular pActivity 5.23
- JAK3 (Janus kinase 3): covalent; biochemical pActivity 5.7; cellular pActivity 5.7
